# Prochlorperazine

Organism: Homo sapiens
Source: Enrichr library IDG Drug Targets 2022
Set type: protein targets of a drug or compound
Resource: https://drugcentral.org/

Genes (33):
- CHRM2 (cholinergic receptor muscarinic 2)
- KCNH2 (potassium voltage-gated channel subfamily H member 2)
- ADRA2A (adrenoceptor alpha 2A)
- SIGMAR1 (sigma receptor chaperone 1)
- CHRM5 (cholinergic receptor muscarinic 5)
- CYP1A2 (cytochrome P450 family 1 subfamily A member 2)
- PGRMC1 (progesterone receptor membrane component 1)
- SLC6A2 (solute carrier family 6 member 2)
- DRD3 (dopamine receptor D3)
- DRD1 (dopamine receptor D1)
- HTR2B (5-hydroxytryptamine receptor 2B)
- SLC6A4 (solute carrier family 6 member 4)
- ADRA1A (adrenoceptor alpha 1A)
- HTR1A (5-hydroxytryptamine receptor 1A)
- HRH1 (histamine receptor H1)
- ADRA2B (adrenoceptor alpha 2B)
- DRD2 (dopamine receptor D2)
- ADRA2C (adrenoceptor alpha 2C)
- HTR2A (5-hydroxytryptamine receptor 2A)
- HTR4 (5-hydroxytryptamine receptor 4)
- ADRA1D (adrenoceptor alpha 1D)
- CHRM4 (cholinergic receptor muscarinic 4)
- CHRM1 (cholinergic receptor muscarinic 1)
- CYP2D6 (cytochrome P450 family 2 subfamily D member 6 (gene/pseudogene))
- DRD4 (dopamine receptor D4)
- CHRM3 (cholinergic receptor muscarinic 3)
- SLC22A1 (solute carrier family 22 member 1)
- HTR6 (5-hydroxytryptamine receptor 6)
- ADRA1B (adrenoceptor alpha 1B)
- HTR2C (5-hydroxytryptamine receptor 2C)
- HTR1B (5-hydroxytryptamine receptor 1B)
- FYN (FYN proto-oncogene, Src family tyrosine kinase)
- SLC6A3 (solute carrier family 6 member 3)
